Phenotype: abnormal dorsal fin margin morphology
Species: Xenopus laevis
Database: Xenbase phenotype annotations
Description: Any unspecified morphological anomaly of the dorsal fin margin, such as, for example, abnormal shape or colour.
Identifier: XPO:0102516
Synonyms: abnormal morphology of dorsal fin margin

Genes whose perturbation gives this phenotype (2):
- pdx1.L (pancreatic and duodenal homeobox 1 L homeolog): morpholino injection PMID:16751182
- pdx1.S (pancreatic and duodenal homeobox 1 S homeolog): morpholino injection PMID:16751182
